# Downregulation of ERBB4 signaling

Organism: Homo sapiens
Source: Harmonizome dataset Reactome Pathways 2014
Set type: pathway

Genes (8):
UBC UBB ERBB4 UBA52 RPS27A ITCH WWP1 NEDD4

Link: http://www.reactome.org/PathwayBrowser/#/R-HSA-1253288
